Organism: Mus musculus
Source: Mouse Genome Informatics, Mammalian Phenotype annotations of single-gene genotypes

Genes whose perturbation gives this phenotype (2):
- Mycn (Mycn proto-oncogene, bHLH transcription factor): Mycn<tm1Par>/Mycn<tm1Par> PMID:1459449
- Rnase13 (ribonuclease, RNase A family, 13 (non-active)): Rnase13<em1(IMPC)Mbp>/Rnase13<em1(IMPC)Mbp>

Phenotype: absent stomach
absence of the sac-like structure of the digestive canal between the esophagus and the small intestine
Identifier: MP:0011875
Parent terms: is a abnormal stomach morphology
